Organism: Candida albicans SC5314
Source: Gene Ontology annotations
Aspect: molecular function
Evidence codes: IBA biological aspect of ancestor

Genes annotated directly: enables, IBA (9):
- CAALFM_C210790CA (N-acetylglucosaminyldiphosphodolichol N-acetylglucosaminyltransferase anchoring subunit)
- CAALFM_C402400CA (uncharacterized protein)
- VPS41 (Vps41p)
- CAALFM_C200320WA (GET complex subunit)
- VPS8 (CORVET complex membrane-binding subunit)
- SPO72 (Spo72p)
- CAALFM_C604100WA (phosphatidylinositol-binding protein)
- VAC8 (protein anchor)
- CAALFM_C503140CA (uncharacterized protein)

Further genes annotated to more specific terms (5):
BZZ1 CAALFM_C407080CA CAALFM_C600560WA CAALFM_CR07220CA HOF1

GO term: protein-membrane adaptor activity
The binding activity of a molecule that brings together a protein or a protein complex with a membrane, either via membrane lipid binding or by interacting with a membrane protein, to establish or maintain the localization of the protein, protein complex or organelle.
Identifier: GO:0043495
Synonyms: protein membrane adaptor; protein membrane adaptor activity
Parent terms: is a protein-macromolecule adaptor activity
Child terms with annotated genes: cytoskeletal protein-membrane anchor activity (4); spindle pole body-nuclear membrane anchor activity (1)
